Organism: Rattus norvegicus
Source: Alliance of Genome Resources disease annotations
Evidence codes: IEA electronic annotation

Associated genes (1):
- Fhl1 (four and a half LIM domains 1): implicated via orthology, IEA based on FHL1 (Hsa), Fhl1 (Mmu)

Further genes annotated to more specific terms (7):
Myh6, Myh7, Myh15, Myh7b, Myh3, Myh13, Myh4

Disease: scapuloperoneal myopathy
A muscular dystrophy which begins at the lower legs and affects the shoulder region earlier and more severely than distal arm.
Identifier: DOID:0060253
Parent terms: is a Emery-Dreifuss muscular dystrophy
Child terms with annotated genes: autosomal dominant hyaline body myopathy (7)
